plush coat
Mus musculus, Mouse Genome Informatics, Mammalian Phenotype annotations of single-gene genotypes

coat has a thick, velvet-like appearance

Identifier: MP:0008899
Parent terms: is a abnormal coat appearance

Genes whose perturbation gives this phenotype (2):
- Egfr (epidermal growth factor receptor): Egfr<Vel>/Egfr<+> PMID:15020428
- Krt25 (keratin 25): Krt25<M1Btlr>/Krt25<+>
